neuronal ceroid lipofuscinosis 3
Saccharomyces cerevisiae S288C, Alliance of Genome Resources disease annotations

A neuronal ceroid lipofuscinosis that is characterized by juvenile-onset of progressive dementia, seizures, and progressive visual failure and an ultrastructural pattern of lipopigment with a 'fingerprint' profile and has material basis in homozygous or compound heterozygous mutation in the CLN3 gene on chromosome 16p11.

Identifier: DOID:0110731
Synonyms: Batten disease; Batten Spielmeyer Vogt disease; CLN3; CLN3-RELATED DISORDER; CLN3-related neuronal ceroid lipofuscinoses; CLN3-related neuronal ceroid lipofuscinosis
Parent terms: is a autosomal recessive disease; is a neuronal ceroid lipofuscinosis
Evidence codes: IEA electronic annotation; IMP mutant phenotype; ISS sequence or structural similarity

Associated genes (3):
- YHC3 (amino acid transporter YHC3): implicated, IMP PMID:20015955; ISS based on CLN3 (Hsa) PMID:9618513; ISS based on CLN3 (Hsa) PMID:10749980; 2 more | implicated via orthology, IEA based on CLN3 (Hsa), Cln3 (Mmu)
- GEF1 (Gef1p): implicated via orthology, IEA based on Clcn3 (Mmu)
- SDO1 (guanine nucleotide exchange factor SDO1): implicated, IMP PMID:20015955; ISS based on SBDS (Hsa) PMID:20015955
